# promiscuous mating

Organism: Schizosaccharomyces pombe
Source: PomBase single-locus phenotype annotations

A cellular process phenotype in which one cell forms multiple mating projections that engage multiple partner cells.

Genes whose perturbation gives this phenotype (57):
- acp2 (F-actin-capping protein beta subunit acp2): acp2delta (deletion, microscopy) PMID:28410370
- ahk1 (protein ahk1): ahk1delta (deletion, microscopy) PMID:28410370
- arp1 (centractin family actin-like protein Arp1): arp1delta (deletion, microscopy) PMID:28410370
- asc1 (methionyl and glutamyl-tRNA synthetase cofactor): asc1delta (deletion, microscopy) PMID:28410370
- atp10 (F1-F0 ATPase assembly protein): atp10delta (deletion, microscopy) PMID:28410370
- cdt2 (WD repeat protein Cdt2): cdt2delta (deletion, microscopy) PMID:28410370
- cuf1 (Cu-sensing transcription factor Cuf1): cuf1delta (deletion, microscopy) PMID:28410370
- cwf12 (protein Cwf12): cwf12delta (deletion, microscopy) PMID:28410370
- dus2 (tRNA dihydrouridine synthase Dus2): dus2delta (deletion, microscopy) PMID:28410370
- dus3 (tRNA dihydrouridine synthase Dus3): dus3delta (deletion, microscopy) PMID:28410370
- eaf7 (NuA4 histone acetyltransferase complex subunit Eaf7): eaf7delta (deletion, microscopy) PMID:28410370
- ent3 (ENTH/VHS domain-containing protein Ent3): ent3delta (deletion, microscopy) PMID:28410370
- gde1 (glycerophosphoryl diester phosphodiesterase Gde1): gde1delta (deletion, microscopy) PMID:28410370
- gst1 (glutathione S-transferase Gst1): gst1delta (deletion, microscopy) PMID:28410370
- gtp1 (GTP-binding protein Gtp1): gtp1delta (deletion, microscopy) PMID:28410370
- les1 (nuclear bridge Ish domain protein Les1): les1delta (deletion, microscopy) PMID:28410370
- mei2 (RNA-binding protein Mei2): mei2delta (deletion, microscopy) PMID:28410370
- mei3 (meiosis inducing protein Mei3;protein Mei3): mei3delta (deletion, microscopy) PMID:30089908
- mgl1 (serine hydrolase): mgl1delta (deletion, microscopy) PMID:28410370
- mit1 (SHREC complex ATP-dependent chromatin remodeller Mit1): mit1delta (deletion, microscopy) PMID:28410370
- miy1 (cysteine-type deubiquitinase Miy1): miy1delta (deletion, microscopy) PMID:28410370
- mug121 (protein mug121): mug121delta (deletion, microscopy) PMID:28410370
- mug58 (glycerate kinase): mug58delta (deletion, microscopy) PMID:28410370
- plc1 (phosphoinositide phospholipase C Plc1): plc1delta (deletion, microscopy) PMID:28410370
- plg7 (1-alkyl-2-acetylglycerophosphocholine esterase): plg7delta (deletion, microscopy) PMID:28410370
- pmp3 (plasma membrane proteolipid Pmp3): pmp3delta (deletion, microscopy) PMID:28410370
- pom34 (nucleoporin Pom34): pom34delta (deletion, microscopy) PMID:28410370
- ppk16 (serine/threonine protein kinase Ppk16): ppk16delta (deletion, microscopy) PMID:28410370
- ppk27 (serine/threonine protein kinase Ppk27): ppk27delta (deletion, microscopy) PMID:28410370
- prm1 (conjugation protein Prm1): prm1delta (deletion, microscopy) PMID:28410370
- pub2 (HECT-type ubiquitin-protein ligase E3 Pub2): pub2delta (deletion, microscopy) PMID:28410370
- pxd1 (protein Pdx1): pxd1delta (deletion, microscopy) PMID:28410370
- rec12 (DNA topoisomerase type II (DSB-forming) Rec12/Spo11): rec12delta (deletion, microscopy) PMID:28410370
- rho5 (Rho family GTPase Rho5): rho5delta (deletion, microscopy) PMID:28410370
- rif1 (telomere length regulator Rif1): rif1delta (deletion, microscopy) PMID:28410370
- rng8 (protein Rng8): rng8delta (deletion, microscopy) PMID:28410370
- rpl1902 (60S ribosomal protein L19): rpl1902delta (deletion, microscopy) PMID:28410370
- rtf2 (DNA replication termination factor Rtf2): rtf2delta (deletion, microscopy) PMID:28410370
- rtn1 (reticulon Rtn1): rtn1delta (deletion, microscopy) PMID:28410370
- sin1 (MAP kinase-interacting protein Sin1): sin1delta (deletion, microscopy) PMID:28410370
- snt2 (Lid2 complex PHD finger subunit Snt2): snt2delta (deletion, microscopy) PMID:28410370
- SPOM_SPAC16E8.13 (ubiquitin-protein ligase E3): SPAC16E8.13delta (deletion, microscopy) PMID:28410370
- SPOM_SPAC1B3.15C (vitamin H transporter): SPAC1B3.15cdelta (deletion, microscopy) PMID:28410370
- SPOM_SPAC23H3.11C (glucosidase): max1delta (deletion, microscopy) PMID:28410370
- SPOM_SPAC57A7.07C (homocysteine methyltransferase): mht1delta (deletion, microscopy) PMID:28410370
- SPOM_SPAC8E11.06 (uncharacterized protein): SPAC8E11.06delta (deletion, microscopy) PMID:28410370
- SPOM_SPAPB1A10.13 (uncharacterized protein): SPAPB1A10.13delta (deletion, microscopy) PMID:28410370
- SPOM_SPBC106.03 (steroid dehydrogenase): SPBC106.03delta (deletion, microscopy) PMID:28410370
- SPOM_SPBC11C11.06C (uncharacterized protein): mom14delta (deletion, microscopy) PMID:28410370
- SPOM_SPBC1683.02 (adenine/adenosine deaminase family protein): dea3delta (deletion, microscopy) PMID:28410370
- SPOM_SPBC8E4.03 (agmatinase 2): agm3delta (deletion, microscopy) PMID:28410370
- SPOM_SPBPB10D8.02C (arylsulfatase): SPBPB10D8.02cdelta (deletion, microscopy) PMID:28410370
- SPOM_SPCC550.08 (N-acetyltransferase): SPCC550.08delta (deletion, microscopy) PMID:28410370
- tae1 (AdoMet-dependent proline dimethyltransferase tae1): tae1delta (deletion, microscopy) PMID:28410370
- tgd1 (nucleotide-sugar 4,6-dehydratase): gal102delta (deletion, microscopy) PMID:28410370
- ubp7 (ubiquitin hydrolase Ubp7): ubp7delta (deletion, microscopy) PMID:28410370
- ypa1 (type 2A protein phosphatase regulator): ypa1delta (deletion, microscopy) PMID:28410370

Identifier: FYPO:0006014
Synonyms: conjugation with multiple partner cells; mating with multiple partner cells; promiscuous conjugation
Parent terms: is a abnormal mating
